Organism: Drosophila melanogaster
Source: FlyBase gene groups

Members (5):
CG9485, CG9109, Glyp, AGBE, Amyrel

Gene group: Unclassified hexosyltransferases (HEXT-U)
Identifier: FBgg0001298
Parent terms: subgroup of Hexosyltransferases (HEXT)
